Gene list: NCI-H2227
Species: Homo sapiens
Database: Harmonizome dataset GDSC Cell Line Gene Expression Profiles
Description: disease: carcinoma; small cell lung cancer (Cell Line Ontology, CLO_0008066)
Set type: cell line
Association: gene-cell line associations by differential expression of gene across cell lines
Measurement: gene expression by microarray

High expression (473):
USP11, SLC25A14, ZNF324, GAD2, TAC3, DAXX, ZIM2, PRAF2, NCAM2, ZNF606, ZNF324B, DPF1, GPRASP3, COX6B1, LIN37, AGO3, NLGN3, HPCAL4, ZNF573, WDR19, RBFOX1, DTNA, GNG3, NAV3, POLR2D,
PAFAH1B3, ZFP30, TUBB3, SHTN1, MAGEL2, GPRASP1, NEDD8, CALY, PJA1, SAP130, EIF3K, FXYD7, DLX2, FLRT1, SLC25A22, CALM1, CEBPZ, SSTR3, SLC22A17, FOXE3, PCSK1N, CHMP2A, AREL1, KCNB1, KCNA5,
VPS16, DACT1, TBCB, BEX3, NDUFB11, UBE2M, PIN1P1, TUBB, MYO3A, ERCC3, HDAC6, MPP3, PAK5, LOC145678, MPP2, TIMM17B, KHDRBS2, APLP1, P2RX2, NRXN2, RUFY3, KLF7, CEP68, UBA2, CLIP3,
LOC441204, ZMYM3, MAGI2, ZNF271P, PEG3, SCN2A, TNNI3, SLC6A3, PAF1, SETD6, MAGEA10, BRSK2, MPPE1, TPSD1, TAF10, PDE6D, CSRNP3, CAMTA1, ZNF257, BCORL1, ZFHX4, AGAP1, SLC12A1, EFNB3, RAB6A,
ACTR5, PPP4C, GRIK5, ZNF302, REG1A, RRM1, LLGL1, SART3, HRAS, DDX25, DDX18, CLC, NCOA1, GNAI3, LY6H, NNAT, KCNH7, MKRN3, GRIA2, FOCAD, SAMD14, GNB2, PRPF31, INSRR, SEC61A2,
HCRT, PARP11, PAQR4, NCAM1, TEX14, RAP2A, VAX2, DNAJC24, KIAA0087, TUBB2A, CORT, SIRT3, NOL10, KLHDC8A, DCHS1, SCML2, PSD, HRH3, CRX, PTPRD, WDR48, PSMD8, TEKT2, SYN1, PHYHIP,
SLC6A1, GPS1, BTBD9, ADAMTS13, NRXN1, LHX1, UBA1, NLRP1, NHLH2, RAD1, RAB6B, DTX3, RNF25, TUBGCP4, GTF2A1, ACOT7, TRO, PTPN4, SNN, SYP, KCNQ2, TBX4, GJB4, ZNF551, FJX1,
ECEL1, ZNF195, LTBP4, ASIC3, CCDC87, SOX12, CLCN2, MYOZ3, TRIM44, HSPA12A, TRMT112, RBM10, RUNDC3A, USP9X, KCNC1, CRMP1, LHX6, CNKSR2, ATP1A3, ZNF415, RIC8A, SIPA1L3, FIBP, FOXN2, HPSE2,
DNAH7, APOO, CYP46A1, NONO, USP13, TNNT1, PSME4, ZNF629, CSPG5, PARD6A, H4C4, PTPRN, AP3B2, FAM86C1P, KCNJ3, HPCA, SYT5, ACTL6B, PPIG, ABCG4, SCN1A, SOCS2, FGD1, ECH1, FOXO4,
FASLG, CDK5R2, MTF1, KIF5C, POLR2I, NAP1L4, PPFIA2, RAB35, PFDN6, PSMC3IP, GPATCH1, ATP1B2, IFT70A, TM7SF2, PRSS50, CDH4, CBX8, NCAN, ZNF200, SLC35A2, ZNF8, TUBA1B, SETBP1, KCNA2, EPB41L5,
ADAM7, ELOA, SUSD4, ABAT, ETNK2, GARRE1, FEN1, KCNA10, UQCRFS1, CRADD, PIN4, DALRD3, SLC17A6, RPL3L, ATXN3L, GPR32, KIF26B, FGF6, ASTN1, CD2BP2, PSMD13, PGAP1, TUBA1A, ST18, NRXN3,
CDH7, TRIM28, MS4A12, NKIRAS2, DCX, ZMYND10, BRINP2, CACNG4, PLD3, ACRV1, CELSR3, NKAIN1, GNAO1, AFDN, HAUS5, CELF1, ZNF609, MAP3K19, FZD5, CCDC25, BTN1A1, ZNF446, TUBA1C, RCAN2, TRPM3,
NOL4, STX2, OR7E24, ZWILCH, RNPS1, HSD17B10, BAD, RFX3, EXOSC1, AP2A2, CIC, GPS2, MYH7, TIPRL, NAV1, PWP1, SYN3, MCM6, TAL1, RUNX1T1, MCM3AP-AS1, SP3, TUBB4B, MAPK8IP1, CACNG2,
SAC3D1, HNRNPH2, ZNF574, GNAZ, MAGED1, ST8SIA2, USP19, KIF1B, IL5, TMEM147, DISC1, IL9R, BBS4, BTRC, NPAS3, NT5M, BPHL, GNG13, HTATSF1, PPME1, ZNF268, UBL5, CERS6, SCUBE3, KCNIP2,
SLC22A1, CCDC28B, DHX57, APOBEC3F, ADPRH, KCNIP1, RTN1, TTYH1, NR2F1, ADAM23, CXXC4, LIN28A, RPE65, MAP1A, CDC25A, PRR3, RUNX2, ISYNA1, BCOR, PRKN, ASTE1, NAB1, PRMT8, MAP6D1, ZNF471,
ST7L, CD34, HOMER1, IPO9, KIDINS220, ZNF26, SFRP5, GNB1, NDUFS1, KIF4A, SUMO1, NECAB2, EPN1, DAAM1, TAF1, SF3B2, UBQLN2, CD8A, ATF2, KIR3DL1, SMC1A, ZNF835, UPK1A, CCNE1, POU2F2,
USP27X, KCNA1, STMN1, LEPROTL1, ELAVL3, ZNF532, DRD2, PSMD14, POMT2, FLJ11292, RHCG, IFNA14, CRYAA, RTL8C, RAMP2, SLC1A2, GPR19, RNMT, GFOD2, PAIP1, EYA3, SSB, TCEAL2, RPS16, NPTX2,
MAPT, ZNF440, EPHB1, HSPA1L, ZNF329, OR1A1, UGT2B4, MYOZ1, PRPF40A, HSPBP1, SGTA, GPD1, PAAF1, DLX4, LGI1, SNRNP200, XCR1, FEV, TMEM255A, AKAP4, DNAJC6, EML1, MARCHF6, STMN4, COPG2IT1,
ZNF304, DYNC1I2, DCTN5, KIF25, DGCR5, SLC7A4, ABCF1, TSSC4, TMSB15A, SPA17, S100G, THOC2, TUG1, CHD8, SYT17, SEPTIN4, SF3A3, AVPR2, FGF16, MGC2889, TPR, FXYD6, ALPI

Low expression (157):
SNAP23, SERP1, XBP1, AIMP1, HERPUD1, EEF1D, IARS1, TMEM165, PPCDC, COXFA4, ATF4, ELL, ZNF16, JUNB, BMP15, SREBF1, CNN2, NCOA4, CDK5RAP1, NOTCH1, DAZAP2, NDC1, DUSP10, CD164, RABGGTB,
GADD45A, DERL1, OCEL1, MTFR1, EIF2S2, USP18, EIF1, FEM1C, IQGAP1, UBA3, MTO1, PGPEP1, SNX2, REXO2, ELF1, RAB23, RPS12, TTC23, SLC35A5, SEC22A, MICOS10P1, NT5C2, ATXN1, KRT8P12, SLC33A1,
NAT1, SLC41A3, DLC1, CEACAM1, CD47, TNFAIP3, DNAJC13, TBC1D22A, SLC38A2, EEF1AKMT3, BCL6, CYTH4, GSDME, SLK, TAF1D, ERCC8, EIF3E, ZNF106, IDH3A, GYG1, EIF4B, VIM, DLG1, GARS1, CUTC,
LGTN, HACD1, EXOSC8, FKBP15, NUMB, GPR21, RSU1, NOD1, RIOK2, TFDP2, MARCHF5, RWDD1, CSNK1A1, TRMU, PDIA5, PALS2, CTSC, FXYD3, LRRC1, CTSZ, PLD2, COL4A5, PCDHGB5, GTPBP2, ANXA1,
DHX29, KAZALD1, NUP42, RNF7, CEBPB, SYPL1, MDM2, ANAPC10, MYC, N4BP2L2-IT2, MRPL15, USP25, CLIP1, IL1RAP, XPO4, ACSL4, ACYP2, UQCRB, SP110, GRWD1, GOLGA4, NFKB1, DNAJC1, YARS1, TRIP11,
NMD3, CTDSP2, CD82, SLC4A4, ATF1, PICALM, CBFB, FAS, ANXA11, IER3, EIF3D, SLC25A40, PFKFB2, VDAC1, ZFYVE21, MAP3K20, STK17A, PDLIM5, HUS1, STAT2, TOM1, HADHB, DCAF6, LMBRD1, HEBP2,
TUBGCP5, CCNH, PEX19, ASAH1, SGMS1, DCAKD, FOS
